Organism: Saccharomyces cerevisiae
Source: YeastEnrichr library GO Biological Process 2018
Set type: genes annotated to a Gene Ontology biological process

Genes (17):
- SLM1 (phosphatidylinositol 4,5-bisphosphate-binding protein)
- VHS2 (Vhs2p)
- LST8 (TOR complex subunit LST8)
- SLM2 (phosphatidylinositol 4,5-bisphosphate-binding protein)
- RHO2 (Rho family GTPase RHO2)
- AVO1 (Avo1p)
- RHO4 (Rho family GTPase RHO4)
- AVO2 (Avo2p)
- BIT61 (Bit61p)
- ROT1 (Rot1p)
- MLF3 (Mlf3p)
- TSC11 (TORC2 complex subunit TSC11)
- GVP36 (Gvp36p)
- RHO1 (Rho family GTPase RHO1)
- TOR2 (phosphatidylinositol kinase-related protein kinase TOR2)
- RHO3 (Rho family GTPase RHO3)
- CBK1 (serine/threonine protein kinase CBK1)

Gene set: establishment or maintenance of actin cytoskeleton polarity (GO:0030950)
